Organism: Homo sapiens
Source: Enrichr library ARCHS4 IDG Coexp
Set type: genes whose expression correlates most with the named gene across public RNA-seq samples
Resource: http://amp.pharm.mssm.edu/archs4

Genes (299):
ABCA9, AC008565.1, AC079753.4, AC110926.4, AC156455.2, ACOT11, ADAM32, ADAMTSL3, ADRB3, AFF3, AGBL4, AKR1B15, AL023806.1, AMD1P4, ANKLE1, ANKRD30B, ANKS1B, AP3B2, AP4S1, ARHGEF9, ASB3, ASB4, ASPA, ASTN2, BEST1,
BP-21201H5.1, BRAF, C10orf53, C11orf91, C12orf76, C22orf42, C2orf81, C2orf92, C4orf36, CA5A, CA5B, CACNB4, CACNG8, CADM2, CAPS2, CARTPT, CATSPERG, CATSPERT, CCDC122, CCDC125, CCDC144A, CCDC30, CCNB3P1, CDKL5, CELF4,
CFAP69, CFAP92, CFAP97D1, CLN5, CNKSR3, CPEB3, CPLANE1, CSRNP3, CTC-281F24.3, CTD-2554C21.2, CXXC4, CYB5R5, CYP46A1, CYSLTR1, DCAKD, DCLK1, DDX25, DELEC1, DGKA, DGKB, DISP2, EFHC1, EIF5A2P1, EML6, ETV1,
F2RL3, FAM117B, FAM120C, FAM169BP, FAM180B, FAM221A, FAM228B, FAM241A, FAM47E, FBXL2, FBXL20, FBXO15, FBXO48, FGF13, FOXI2, FOXL2NB, FRK, FRRS1L, FSIP2, FTO, GABRA3, GABRB2, GALR1, GLIPR1L2, GOLGA2P11,
GPR137C, GPR155, GPR26, GPX6, GS1-393G12.13, GTF2IRD2, HCAR1, HERC2P4, HERC2P5, HERC2P8, HTN1, IGSF1, INO80C, INSYN2A, INTU, IRX2, IZUMO2, KASH5, KB-1980E6.2, KCNB1, KCNC2, KCNC4, KCNE4, KCNG4, KCNJ5,
KCNV1, KIF6, KIR3DX1, KLF2P4, KLHL32, KLHL8, L3MBTL1, LDHAL6CP, LETM2, LHFPL5, LINC02898, LONRF2, LRP2, LRRC7, LRRC74B, LY6G6E, MAGI2, MAPK6P4, MARCHF3, MAS1, MC2R, MCF2L2, MDS2, MEIS3, MGAT4C,
MIPOL1, MS4A2, MTRFR, MYT1L, NALCN, NAV3, NEGR1, NLRP11, NME7, NMRK1, NOPCHAP1, NOS1, NPAP1, NPFFR1, NR2E1, NTRK3, NUGGC, ODF2L, OLA1P2, OLA1P3, OR7D2, ORC4, PABPC1L2A, PAGE4, PBOV1,
PCDHA4, PCDHA9, PCDHB3, PDE4C, PDZD7, PGBD4, PIAS2, PKD1L2, PKNOX1, POLN, POLR1G, POTEC, POTEKP, POU5F2, PPP1R1C, PPP2R2B, PPY2P, PTCHD1, RAB3C, RBFOX3, RD3, RIMS2, RNFT2, RP1-130L23.1, RP11-111M22.2,
RP11-12A20.7, RP11-157L3.11, RP11-15G8.1, RP11-307A17.2, RP11-346I3.2, RP11-386I23.1, RP11-444J21.2, RP11-44D5.1, RP11-452D2.2, RP11-455G16.1, RP11-47I22.4, RP11-484L7.2, RP11-526A4.1, RP11-536C10.3, RP11-563H6.1, RP11-646I6.3, RP11-749H20.3, RP11-74M13.4, RP11-758N13.3, RP3-393P12.1, RP5-1000K24.2, RP5-1063M23.3, RPAP2, RPS4XP5, RPS6KA5,
RPS6KL1, RUNDC3B, SAMD12, SAMD5, SCG3, SCN1A, SCRG1, SEPTIN7P2, SHANK1, SHC4, SHISA9, SHISAL2A, SLC14A2, SLC25A16, SLC2A11, SLC35E3, SLC4A10, SLC4A5, SLC9A4, SPACA6, SPATA2P1, SPATA6L, SPINK9, SRD5A1, SSTR2,
STRC, TAC4, TCAF2, TCEANC2, TERB2, TFAP2B, TFAP4, TMEM116, TMEM130, TMEM192, TMEM212, TMEM213, TMEM78, TMOD1, TMPRSS11BNL, TOGARAM2, TPH2, TPTE2P2, TRAPPC3L, TRIM73, TSLIG3C, TTC7B, UGT2A1, UNC80, USHBP1,
VWC2, WDPCP, WDR17, WFDC1, WTIP, XKR4, YWHAQP5, ZBTB8B, ZC3H11D, ZDHHC15, ZNF483, ZNF506, ZNF556, ZNF562, ZNF665, ZNF670-ZNF695, ZNF674, ZNF713, ZNF774, ZNF793, ZNF891, ZNF99, ZRSR2, ZSCAN30

Gene set: GLRA3 IDG ionchannel ARCHS4 coexpression
